# DUBm complex

Organism: Schizosaccharomyces pombe
Source: Gene Ontology annotations
Aspect: cellular component
Evidence codes: IBA biological aspect of ancestor; IEA electronic annotation; NAS non-traceable author statement

A protein complex that forms part of SAGA-type complexes SAGA and SLIK, and mediates deubiquitination of histone H2B. In S. cerevisiae, the DUBm consists of the proteins Ubp8p, Sgf11p, Sus1p, and Sgf73p.

Genes annotated directly (4):
- sus1 (SAGA complex deubiquitinating submodule subunit, TREX complex subunit Sus1): part of, IBA; IEA
- sgf11 (SAGA complex deubiquitinating submodule subunit Sgf11): part of, IEA
- sgf73 (SAGA complex deubiquitinating submodule subunit Sgf73): part of, NAS
- ubp8 (SAGA complex ubiquitin Ubp8): part of, NAS

Identifier: GO:0071819
Synonyms: deubiquitinating module; deubiquitination module
Parent terms: is a nuclear protein-containing complex
